P-cell Activation
Homo sapiens, Enrichr library Elsevier Pathway Collection

Set type: genes taking part in a curated pathway
Resource: http://www.transgene.ru/disease-pathways/

Genes (17):
CBLIF CA1 GNAI3 LEP PLCB1 CCKBR CHRM3 GNAO1 HRH2 JAK2 HIF1A ITPR1 GNAQ TCN1 SSTR2 GNAS STAT3
